TRIB1 (tribbles pseudokinase 1)
Homo sapiens, KEA3, prePPI library

Content: binding partners predicted by PrePPI

Interacting proteins (855):
AAMP, ABHD5, ABI1, ABL2, ACE, ACSL5, ACTN1, ACTN4, ACVR1, ACVR1B, ACVR1C, ACVR2B, ACVRL1, ADA, ADAM9, ADORA1, ADORA2A, ADRA1B, ADRB2, AGER, AGT, AIDA, AKIRIN2, AKT1, AKT2,
AKT3, ALOX12, ANAPC4, ANG, AP2A1, AP2A2, AP2B1, AP2M1, APC, APOA4, APOA5, APOBEC3F, APOBEC3G, APOC2, APOE, APP, AR, ARAP3, ARHGAP27, ARHGEF2, ARNT, ARRB1, ARRB2, ASAP1, ATF3,
ATF4, ATF6, ATM, ATXN1, AURKA, AURKAIP1, AXIN1, BARD1, BCAR1, BCCIP, BCL10, BCL2, BCL3, BCL6, BCR, BECN1, BMP10, BMP4, BMP7, BMPR2, BMX, BRAF, BRCA1, BRD4, BRSK1,
BRSK2, BTG2, BTRC, BUB1, BUB1B, C5AR1, CALCRL, CAMK1, CAMK2A, CAMK2B, CAMK2D, CAMK4, CAMKK1, CAMKK2, CAMKV, CAMP, CAPN1, CASK, CASP3, CASP8, CAT, CAV1, CAV3, CBLB, CBLC,
CCDC47, CCNA2, CCNB1, CCND1, CCND3, CCNE1, CCNF, CCNG1, CCNK, CCNT1, CD14, CD226, CD276, CD28, CD40LG, CD8B, CDC42BPG, CDH13, CDK1, CDK10, CDK11B, CDK13, CDK14, CDK15, CDK18,
CDK2, CDK20, CDK4, CDK5, CDK5R1, CDK5R2, CDK6, CDK7, CDK8, CDK9, CDKL2, CDKL3, CDKN1A, CDKN1B, CDKN2A, CEBPA, CEBPB, CEBPG, CHEK1, CHUK, CILK1, CISH, CIT, CLK3, CLK4,
CLN6, CLN8, CNR1, COMMD7, COMT, COP1, CPT1A, CRK, CRKL, CRTAM, CSK, CSNK1A1, CSNK1D, CSNK1E, CSNK1G2, CSNK2A1, CSNK2A3, CSNK2B, CTNNB1, CTNNBIP1, CTSG, CUL1, CUL3, CXADR, CXCR4,
CYLD, DAG1, DAP, DAPK1, DAPK2, DAPK3, DAXX, DBNL, DCLK1, DCLK2, DCLK3, DDIT3, DDR1, DDX3X, DERL1, DERL2, DERL3, DLC1, DLL4, DNAJA3, DNAJB2, DRD2, DUSP10, DUSP16, DUSP2,
DUSP3, DUSP6, DUSP7, DUSP8, DVL1, DYRK1A, DYRK1B, EDN1, EEF1G, EGFR, EGLN1, EGLN2, EGR1, EIF2AK2, EIF2AK3, EIF2AK4, EIF4A3, EIF4B, ELAVL1, EP300, EPB41, EPHA10, EPHA2, EPHA3, ERBB2,
ERBB3, ERBB4, EREG, ERN1, ERN2, ERO1A, ERRFI1, ESR2, F3, FABP1, FAF1, FBXW11, FGD4, FGF12, FGFR1, FGFR3, FGFR4, FGR, FLNA, FLT1, FN1, FOS, FOSL2, FOXC1, FOXJ1,
FOXO1, FOXP3, FOXS1, FRK, FRS2, FURIN, FUT8, FYN, FZR1, GAB2, GADD45A, GADD45B, GATA4, GCLC, GDF2, GHRL, GIPC1, GIT1, GJA1, GLRA1, GNA13, GNAI2, GNAI3, GNAO1, GNAQ,
GNAT1, GNB1, GPS2, GRB10, GRB14, GRB2, GRK2, GRK4, GRK5, GRK6, GRK7, GSK3A, GSK3B, GUCY2C, H2BC21, HBEGF, HCK, HDAC2, HDAC4, HDAC5, HDAC6, HDAC7, HERPUD1, HEXIM1, HGS,
HIF1A, HIPK1, HIPK2, HIPK3, HIPK4, HMGB2, HMOX1, HNRNPA1L2, HR, HS3ST5, HSF1, HSP90AB1, HSP90B1, HSPA4, HSPA5, HSPA8, HSPBP1, HSPD1, ICAM1, ID1, ID2, IFNB1, IFNG, IFNLR1, IFT52,
IGF1R, IGFBP3, IGFBP5, IKBKB, IKBKE, IKBKG, IL10, IL12A, IL12B, IL15, IL1B, IL27, IL6, IL6R, IL6ST, ILK, INPP5D, INPPL1, INS, INSR, IRAK1, IRAK2, IRAK3, IRAK4, IRS1,
IRS2, ITCH, ITGA2, ITGA4, ITGB3, ITK, JAK1, JAK2, JAK3, JUN, JUNB, JUP, KALRN, KDM1A, KDR, KIT, KLF10, KSR1, KSR2, LAMB1, LATS1, LATS2, LAX1, LBP, LILRB1,
LIMK1, LIMK2, LLGL1, LMTK1, LRRK2, LTBP4, LTC4S, LTK, LYN, LYST, MADD, MAK, MAP2K1, MAP2K2, MAP2K3, MAP2K4, MAP2K5, MAP2K6, MAP2K7, MAP3K1, MAP3K10, MAP3K11, MAP3K12, MAP3K13, MAP3K19,
MAP3K2, MAP3K20, MAP3K21, MAP3K3, MAP3K4, MAP3K5, MAP3K6, MAP3K7, MAP3K8, MAP3K9, MAP4K1, MAP4K2, MAP4K3, MAP4K5, MAPK1, MAPK10, MAPK12, MAPK14, MAPK15, MAPK3, MAPK4, MAPK6, MAPK8, MAPK8IP1, MAPK8IP2,
MAPK8IP3, MAPK9, MAPKAPK2, MAPKAPK3, MAPKAPK5, MAPKBP1, MAPRE1, MARK2, MARK3, MARK4, MASP1, MAST1, MAST2, MAST3, MAST4, MASTL, MATK, MAVS, MBL2, MCC, MDFI, MDM2, MDM4, MELK, MEN1,
MFN2, MICB, MINK1, MKNK1, MKNK2, MLLT1, MLXIPL, MNAT1, MOK, MORC3, MSN, MTOR, MYC, MYLIP, MYLK, MYLK2, MYO3A, N4BP1, NAA35, NCK1, NCK2, NCOA3, NCOR1, NECTIN2, NEDD4,
NEDD4L, NEK10, NEK11, NEK3, NEK4, NEK6, NEK8, NEK9, NF2, NFE2L2, NFKB1, NFKBIA, NFKBIB, NFKBID, NIM1K, NLK, NLRP3, NOD2, NOS2, NOS3, NOTCH1, NOTCH2, NOX1, NPHS1, NPM1,
NPPC, NPR1, NPY5R, NR0B1, NR1H2, NR4A1, NR4A2, NRBP1, NRDC, NRG1, NUAK1, NUAK2, OBSCN, OGA, OS9, OXSR1, OXTR, P2RX7, P2RY2, P2RY6, PACSIN3, PAK1, PAK2, PAK3, PAK4,
PAK5, PAN2, PBX1, PCBP2, PCDH1, PDCD4, PDE6H, PDGFA, PDGFB, PDGFRA, PDGFRB, PDPK1, PEAK1, PELI1, PEX14, PHKG1, PHKG2, PHLDA3, PIK3R1, PIM1, PIM2, PIM3, PKIA, PKIB, PKIG,
PKMYT1, PKN1, PKN2, PKN3, PLAT, PLAU, PLAUR, PLCG2, PLK1, PLK2, PLK3, PLK5, PLS3, PML, PNCK, PNPLA2, PPARA, PPARG, PPARGC1A, PPFIA3, PPP1R15A, PPP1R15B, PPP2CA, PPP2R1A, PRDX2,
PRKAA1, PRKAA2, PRKAB1, PRKACA, PRKACB, PRKACG, PRKAG2, PRKAR1B, PRKAR2A, PRKAR2B, PRKCA, PRKCB, PRKCD, PRKCE, PRKCG, PRKCI, PRKCQ, PRKCZ, PRKD1, PRKD2, PRKD3, PRKG1, PRKG2, PRKX, PROK2,
PROX1, PSEN1, PSKH1, PSKH2, PSMD1, PSMD10, PSMD2, PSMD3, PSMD4, PSME3, PTAFR, PTEN, PTGS2, PTK2, PTK2B, PTPN11, PTPRC, PTPRK, PVR, PXK, RAD23B, RAF1, RARA, RASSF8, RB1,
RB1CC1, RBBP4, RBCK1, RBPJ, RCHY1, RELA, RET, RGS2, RGS3, RHOA, RIGI, RIPK1, RIPK2, RIPK3, RNASEL, RNF180, RNF31, RNF5, ROCK1, ROCK2, ROR1, ROR2, RPS3, RPS6KA1, RPS6KA2,
RPS6KA3, RPS6KA4, RPS6KA5, RPS6KA6, RPS6KB1, RPS6KB2, RPS6KC1, RSF1, RTN4, RXRA, SBNO2, SCYL1, SCYL2, SCYL3, SELENOS, SERPINE1, SFN, SGK1, SGK2, SGK3, SGSM3, SH2B2, SH2D3A, SH2D3C, SH3BP5,
SH3D19, SHC1, SHH, SIGIRR, SIK1, SIK2, SIK3, SIRT1, SIVA1, SIX1, SIX4, SLAIN2, SLIT2, SLK, SMAD2, SMAD3, SMAD4, SMAD7, SMARCA4, SMG5, SMURF1, SMURF2, SNCA, SNRK, SNX6,
SOCS1, SOCS2, SOCS3, SOCS6, SOX2, SP100, SPAG9, SPEG, SPN, SPP1, SPRED2, SPRY1, SPRY2, SPRY4, SQSTM1, SRC, SRCIN1, SRF, SRPK1, SRPK2, STAT1, STAT3, STAT5B, STAT6, STK11,
STK17A, STK17B, STK24, STK25, STK26, STK3, STK32B, STK32C, STK35, STK36, STK38, STK4, STK40, STRADA, STRADB, STUB1, SUMO1, SUMO2, SYK, SYVN1, TAB2, TAF1, TAF9, TAOK2, TAOK3,
TARBP2, TBCK, TBK1, TBL1X, TBL1XR1, TCF4, TCF7L2, TEC, TERF1, TERF2, TESK1, TESK2, TEX14, TFAP4, TGFB1, TGFBR1, TGFBR2, TGM2, THBD, THBS1, THBS4, THRA, TICAM1, TIE1, TLK1,
TLR1, TLR2, TLR4, TLR6, TLR9, TNF, TNFAIP3, TNFRSF1A, TNFRSF1B, TNFRSF4, TNIK, TNK2, TNKS, TNNI3K, TNS2, TNS3, TP53, TP73, TRAF1, TRAF2, TRAF4, TRAF5, TRAF6, TRAFD1, TRIB2,
TRIB3, TRIM21, TRIM28, TRIM9, TSC2, TSSK1B, TSSK2, TSSK4, TSSK6, TTBK1, TTBK2, TTK, TTN, TUT4, UBE2D1, UBE2D3, UBR2, UBR5, UBXN1, UHMK1, ULK1, ULK2, ULK4, USP36, USP39,
USP44, USP5, USP7, VAPB, VASH1, VAV1, VAV2, VAV3, VCAM1, VCL, VCP, VDR, VEGFA, VRK3, VTN, WEE1, WEE2, WFS1, WNK2, WNK3, WWP2, YBX2, YWHAB, YWHAE, YWHAG,
YWHAQ, YWHAZ, ZEB2, ZFP36, ZNF462
